Organism: Mus musculus
Source: MSigDB 2026.2.Mm, Mammalian Phenotype Ontology

Members (8):
Cyp19a1, Esr1, Htr2c, Lmna, Nucks1, Pomc, Selenov, Socs2

Set: MP_INCREASED_RENAL_FAT_PAD_WEIGHT
greater than average weight of the encapsulated adipose tissue associated with the kidney
Exact source: MP:0009302
